# post-embryonic body morphogenesis (GO:0040032)

Organism: Caenorhabditis elegans
Source: WormEnrichr library Coexpression Predicted GO Biological Process 2018
Set type: genes predicted for the term from their co-expression with genes already linked to it

Genes (186):
Y38F2AR.12, C05C8.7, soc-2, acox-1.6, mlt-10, lon-8, bli-3, C14B9.2, strt-10, shn-1, inx-16, asb-2, R07E3.1, deb-1, unc-68, kcc-2, lon-3, dpy-31, dpy-2, unc-112, fozi-1, T06A4.3, uig-1, bus-24, tag-343,
F43B10.1, got-1.2, bar-1, dpy-8, nhr-85, T04B8.5, fut-8, sdha-1, egl-13, asd-2, sqt-1, C14H10.3, nhx-2, tag-123, mans-2, tdo-2, agmo-1, mab-31, T12E12.6, acox-1.2, lin-42, apa-2, nas-37, Y32F6B.1, mnr-1,
dpy-7, nkb-3, nekl-3, eff-1, emb-9, mec-5, cpz-2, egl-44, zipt-13, peb-1, qua-1, sqt-2, asg-2, ZC190.4, bus-4, T16G12.1, eps-8, dhcr-24, tsp-14, adt-2, unc-83, alp-1, gon-1, nid-1, pat-4,
let-653, slc-36.2, ceh-18, gsnl-1, nep-2, cpna-1, mrp-1, dpy-18, pcp-1, atgp-1, phy-2, pcp-3, exc-5, dpyd-1, act-5, set-27, dnj-7, haf-9, slo-1, ptr-4, eat-17, nhx-8, dpy-11, let-268, let-805,
dpy-3, ctsa-3.1, gas-1, tax-6, haf-4, immt-1, mca-2, unc-82, bus-8, F11E6.8, ptr-18, exc-7, rrc-1, kin-2, daf-9, rol-6, dre-1, jph-1, vha-5, vha-16, set-30, dpy-1, gly-5, acn-1, nhx-9,
srf-3, B0198.3, AC3.5, rig-6, bas-1, lrp-1, ctsa-2, pat-12, F35H10.10, F54D1.6, hlb-1, rpl-11.2, trak-1, lev-11, madf-5, ile-2, kin-29, zmp-2, apm-1, dpy-13, grh-1, mlc-1, mboa-1, mig-6, egl-19,
smp-2, dpy-4, C18B2.5, mup-2, blmp-1, let-4, vab-19, kgb-1, vha-20, ptr-1, unc-52, C38H2.2, unc-53, sma-5, let-2, bre-1, daf-12, K02G10.5, dep-1, egl-15, meic-1, nhl-1, glf-1, pat-2, eef-1A.2,
myrf-1, wrt-1, col-128, pept-1, bicd-1, ace-2, acy-3, kcc-1, myo-3, cpt-4, csq-1
